Organism: Pseudomonas aeruginosa PAO1
Source: Gene Ontology annotations
Aspect: biological process
Evidence codes: IBA biological aspect of ancestor; IEA electronic annotation

Genes annotated directly (1):
- ilvD (dihydroxy-acid dehydratase): involved in, IEA

Genes annotated directly: involved in, IBA; IEA (4):
ilvI, ilvC, ilvH, ilvE

Genes annotated directly: involved in, IBA (6):
- aruI (hypothetical protein)
- PA3506 (hypothetical protein)
- PA1417 (hypothetical protein)
- gcl (glyoxylate carboligase)
- PA2035 (thiamine pyrophosphate protein)
- PA4180 (acetolactate synthase)

GO term: L-valine biosynthetic process
The chemical reactions and pathways resulting in the formation of valine, 2-amino-3-methylbutanoic acid.
Identifier: GO:0009099
Synonyms: valine anabolism; valine biosynthesis; valine formation; valine synthesis
Parent terms: is a pyruvate family amino acid biosynthetic process; is a branched-chain amino acid biosynthetic process
